Germinal center B cell, Lymphoid tissue
Mus musculus, CellMarker 2.0

Cell Ontology: CL:0000844
Tissue: Lymphoid tissue
Condition: normal

Marker genes (9):
- Bcl-6: company (PMID )
- BR3: company (PMID )
- Ebf1 (early B cell factor 1): company (PMID )
- Fas (Fas cell surface death receptor): reported as CD95; company (PMID )
- GL7: company (PMID )
- Ighd (immunoglobulin heavy constant delta): reported as IgD; company (PMID )
- Igkv14-126 (immunoglobulin kappa variable 14-126): reported as IgM; company (PMID )
- PNA: company (PMID )
- Ptprc (protein tyrosine phosphatase receptor type C): reported as CD45R; company (PMID )
